hsa-miR-541-3p
Homo sapiens, DIANA-TarBase v9

Targets supported by HITS-CLIP (68):
- AKR7A2 (aldo-keto reductase family 7 member A2)
- AP3S1 (adaptor related protein complex 3 subunit sigma 1)
- AUTS2 (activator of transcription and developmental regulator AUTS2)
- BIRC2 (baculoviral IAP repeat containing 2)
- BLTP1 (bridge-like lipid transfer protein family member 1)
- BSN (bassoon presynaptic cytomatrix protein)
- CCSER2 (coiled-coil serine rich protein 2)
- CDH24 (cadherin 24)
- CELSR2 (cadherin EGF LAG seven-pass G-type receptor 2)
- CEP170B (centrosomal protein 170B)
- CKB (creatine kinase B)
- CRTC2 (CREB regulated transcription coactivator 2)
- DCLK1 (doublecortin like kinase 1)
- DEDD (death effector domain containing)
- DENND1A (DENN domain containing 1A)
- DROSHA (drosha ribonuclease III)
- DYNC1H1 (dynein cytoplasmic 1 heavy chain 1)
- EFR3B (EFR3 homolog B)
- EIF4G3 (eukaryotic translation initiation factor 4 gamma 3)
- ELAVL3 (ELAV like RNA binding protein 3)
- G3BP2 (G3BP stress granule assembly factor 2)
- GDAP1L1 (ganglioside induced differentiation associated protein 1 like 1)
- GPR45 (G protein-coupled receptor 45)
- GRM5 (glutamate metabotropic receptor 5)
- IRS2 (insulin receptor substrate 2)
- KDM6B (lysine demethylase 6B)
- KRR1 (KRR1 small subunit processome component)
- LRCH1 (leucine rich repeats and calponin homology domain containing 1)
- MAP1B (microtubule associated protein 1B)
- MAPK8IP2 (mitogen-activated protein kinase 8 interacting protein 2)
- MAPT (microtubule associated protein tau)
- MED13L (mediator complex subunit 13L)
- MSANTD2 (Myb/SANT DNA binding domain containing 2)
- MT-CO1 (mitochondrially encoded cytochrome c oxidase I)
- MT-CO3 (mitochondrially encoded cytochrome c oxidase III)
- NCOA2 (nuclear receptor coactivator 2)
- NIPA1 (NIPA magnesium transporter 1)
- PDGFRB (platelet derived growth factor receptor beta)
- PI4KA (phosphatidylinositol 4-kinase alpha)
- PIKFYVE (phosphoinositide kinase, FYVE-type zinc finger containing)
- POLE4 (DNA polymerase epsilon 4, accessory subunit)
- PSEN1 (presenilin 1)
- PTGR1 (prostaglandin reductase 1)
- RAE1 (ribonucleic acid export 1)
- RBM41 (RNA binding motif protein 41)
- RBM8A (RNA binding motif protein 8A)
- RPL11 (ribosomal protein L11)
- SARS1 (seryl-tRNA synthetase 1)
- SASH1 (SAM and SH3 domain containing 1)
- SDC3 (syndecan 3)
- SEZ6L2 (seizure related 6 homolog like 2)
- SOS1 (SOS Ras/Rac guanine nucleotide exchange factor 1)
- ST8SIA2 (ST8 alpha-N-acetyl-neuraminide alpha-2,8-sialyltransferase 2)
- SUSD6 (sushi domain containing 6)
- TBR1 (T-box brain transcription factor 1)
- TMEM169 (transmembrane protein 169)
- TP53BP1 (tumor protein p53 binding protein 1)
- TRIM36 (tripartite motif containing 36)
- TRIO (trio Rho guanine nucleotide exchange factor)
- TYROBP (transmembrane immune signaling adaptor TYROBP)
- UPF3A (UPF3A regulator of nonsense mediated mRNA decay)
- USP24 (ubiquitin specific peptidase 24)
- VCAN (versican)
- VPS35 (VPS35 retromer complex component)
- ZMIZ2 (zinc finger MIZ-type containing 2)
- ZMYM3 (zinc finger MYM-type containing 3)
- ZNF148 (zinc finger protein 148)
- ZNF704 (zinc finger protein 704)

Targets supported by Luciferase Reporter Assay (1):
ERBB2
